Transcription factor: ZNF620 (zinc finger protein 620)
Species: Homo sapiens
Database: ChEA3 tissue library, upper GI
Content: genes co-expressed with the factor in samples of this tissue

Co-expressed genes (300):
RP11-618I10.1, TMEM270, RAB6C, RP11-467I20.3, ATP8A2P3, AMDHD1, PRKAR2B, MTERF2, SHLD3, TM4SF18, RP11-10F11.4, LRRC75B, ATXN2, AC104306.1, AFG1L, ST6GALNAC5, ZNF423, EEF1A1P22, RNF25, TSG101, RPL37P6, GPR137B, FAAP20, MTF1, RP4-800G7.1,
CYP27A1, POLR2F, ITGAE, NDUFB10, MDS2, POLRMT, RTL6, ELP5, ZC3H3, GNAL, H4C12, MTND2P12, AFAP1L1, GRM7, RP11-36C20.1, TRPM1, KIRREL3, AMACR, MRFAP1L1, LY9, CACNA1G, MTCO1P22, COPS4, NUDCD2, CETN2,
RPS7P10, TPP2, AP2S1, RP11-475C16.1, RPL5P17, ARNT, AR, LUC7L2, LIPT1, MMGT1, CLPP, RGMB, LONP2, TOX, RFX4, RP11-889L3.1, SNRNP25, PEX11B, RASA4B, TIMM21, RAB3GAP2, MCEE, ANKRD35, EIF2S2P4, MTFR1,
RPS27P29, RBMS1, AACS, URGCP, ARHGAP9, BANP, RP11-213G2.3, EIF4E3, ATP5F1EP2, EPC2, SEC61G, RP11-43P5.1, LRRC23, ZNF875, COA1, AKR1B15, EAPP, AL161905.1, EP400P1, RALYL, EFCC1, TBCEL, ATRNL1, ABITRAM, YLPM1,
BCKDHB, TRAPPC6A, RIMKLB, RP11-192H23.4, UPB1, FAM86DP, NANOG, NDUFS8, APOL4, NIPSNAP3A, PM20D2, PLPPR1, EMC3, ATOX1, MNAT1, CIMIP2B, AC090602.2, RP11-402K9.1, CD302, NUMB, SNX1, VSX1, SUGP2, PDCD10, KCTD7,
RPL10AP6, MIR9-1HG, PPP5D1P, SNTG1, SIRPB1, SYDE1, HSPA12B, EIF5AL1, SSR3, DPP3, GAR1, NSF, ATP5F1D, LURAP1L, REPIN1, WHR1, CFAP107, GZF1, NMUR1, VIPR2, SFXN2, TIPIN, PIN4, PDK3, KLK2,
BCCIP, GAREM2, RPL37, SLC19A3, DESI2, DCPH1, MAGOHB, DNER, PCDHGA5, ATG12, HAUS1, GTF3C6, DPY19L1, NAP1L1, ACSL6, RP11-20O24.4, ARMCX2, ATAT1, BBS4, TMEM11, HAS2, PILRB, HPS3, MESD, DLL1,
RPL26P19, ROCK2, CD22, BCORL1, DENND2B, ESS2, ANKRD34A, COQ5, CYB5A, EIF6, EARS2, TNR, CCDC174, ING3, SPART, GLI3, RBM4, ALDH3A2, ARMC8, DHX32, CIAO2A, ATR, OSTM1, COX7A1, TTC3,
VPS29, GRK3, HNRNPR, FBXL3, TLN2, IGBP1, SMIM11B, PRPF31, ZFYVE21, TM2D3, SNRPC, RP11-51O6.1, AMT, BOD1, FTSJ3, MDH1, PARP2, BCOR, HOXA2, SEM1, MIF4GD, PRELID1, GTF2H2C, RPS27A, CACNA2D2,
STX7, MEAK7, ZNF362, ARMCX4, IPCEF1, PIMREG, MRPL11, RSRC2, SLC31A1, HNF4GP1, DNMT3A, PHB1P10, RP11-804H8.5, ADTRP, ZNF281, RP11-101E5.7, MACIR, LRRC42, TUT7, CCDC68, RP11-382A20.3, CASC3, CREB1, AC090804.1, SSR4,
RP11-723O4.6, WBP4, GLIPR2, MRFAP1, GARIN6, SNRNP27, ZNF233, AC003989.3, RAB7A, MRPL27, GPR21, KLRK1, GPR179, SIGLEC8, AIMP1, CAVIN2, GLI2, GPR173, RPL36P18, GRM1, TEN1-CDK3, PITHD1, ZNF143, ZNF224, SLC30A2,
SAP18, HSPE1P9, HTR3B, PTMS, WHAMM, ECSIT, PLIN3, CTC-479C5.12, FAM111A, NOVA1, PRSS36, CTC-359D24.3, AC091654.7, COX6CP17, SAMD14, IFT46, RPP25L, RO60, SLC23A1, EEIG2, RNF146, ZNF557, MFSD8, RHOT1, OTOGL
